Organism: Homo sapiens
Source: ChEA3 tissue library, brain
Content: genes co-expressed with the factor in samples of this tissue

Co-expressed genes (300):
CCDC125, FAM241A, SULT1B1, KYNU, TMEM212, RPAP2, FAM228B, ADAM32, WDPCP, KPNA5, TBC1D8B, FRK, CFLAR, XAF1, NOPCHAP1, ADAMTSL3, KIAA1328, TMEM45A, KLRD1, SHISA9, CCDC144A, FBXO15, HTN1, ASTN2, MIPOL1,
FSIP2, ODF2L, NEDD4, BLOC1S6, CYSLTR1, CFAP69, ZC3H11D, SZT2, HLA-DQA1, ACOT11, MYLK3, ATP9B, ANKRD36BP2, RP11-536C10.3, INTU, ANKRD36, ZNF471, CLN5, CCDC144BP, CYP3A5, ATXN3, AL023806.1, ANKRD36C, ATP10B, ZSCAN30,
ABCA9, UNC80, SFT2D2, REL, CFAP54, MCF2L2, ANKRD36B, SOD2, AP000769.1, ASB3, ZNF37BP, TIGD1, MAGI2, TTN, TCAF2, MORC4, PCLO, KCNE4, ERVW-1, TMEM182, ARHGAP15, CSPG4P12, FCRL5, POLR2J3, CPLANE1,
GADL1, DMD, NTRK3, REXO1L1P, RPS6KA5, ERC2, PNISR, FTO, MPV17L, PLEKHA5, MAB21L3, TOGARAM2, PEAK1, BDP1, RASEF, CCDC30, CCDC88A, CCDC122, CYB5R4, GRIK2, TPH2, FLRT2, SPTLC3, NAV3, FAM153B,
OPHN1, SMG1, TRAPPC3L, AHI1, KCNB1, CAPS2, GOLGA8B, ABCA6, B4GALNT2, NBEA, CSMD1, ZNF37A, KCNV1, DNAJC10, DPY19L2P1, RP11-749H20.3, RP11-455G16.1, C4BPB, NOS1, LRRC7, ANKRD12, VPS13C, SHPRH, PARP15, PPFIA2,
PUS7L, ADGRB3, RP11-556G22.1, CDKL5, HNRNPA1P54, CSMD3, KALRN, CYP46A1, RP11-47I22.4, CATSPER2, SMG1P1, TBC1D32, SYNE1, DLGAP2, HERC1, IGFL4, NFAT5, ZNF638, WTIP, SYTL2, GRM7, HTN3, FMN1, RP11-124L9.2, GRIA2,
AKR1B15, C4orf50, FAM153A, ABCA5, SPATA6L, GOLGB1, SLFN12L, ADGRF1, CCDC144CP, SLC16A7, POTEC, AC008072.1, ZNF519, UBE3A, HYDIN2, ABCC9, HELB, PCDHA4, RNPC3, RYR2, OPRD1, CCPG1, ANKRD20A3P, MROH7, RABGAP1L,
CCDC171, CACNB4, RGPD8, RGPD5, RP11-153M7.3, RIMS2, EML6, R3HDM1, GXYLT1P3, SLC22A24, PGM5P2, RUFY2, LDHAL6CP, GBP4, SPP2, CCDC180, AP002962.1, ANKRD20A5P, ZNF483, ORC4, PHC3, OPRM1, VPS13B, MBD5, UNC79,
PLCB1, DENND3, SLC38A6, MTUS2, SLC24A4, PLEKHA1, PDE4DIP, DNAH7, CH17-472G23.4, MYORG, KSR2, LUC7L3, BAZ2B, ANK3, CLIP1, TNRC6B, KLF8, AL596220.1, CCDC66, CDH9, GALR1, EPPIN, AGO3, LRP1B, JMY,
GCC2, RP11-10G15.4, APOL4, LHFPL5, MUC20, MYCBP2, GSTO2, CCSER1, SLC2A11, ALPK1, DOP1A, FMO5, RGPD6, RSRP1, ANKRD20A1, HACE1, CACNA1C, RP11-307A17.2, CELF2, KIF3A, ANKRD30B, RAPGEF2, CNTNAP3B, PCM1, SLC4A10,
DMAC1P1, BMS1P1, USP17L11, RBM25, PCDH9, RDH16, CHD9, HECW1, PPP1R9A, GLB1L3, CEP290, PTPN4, NRXN1, NEGR1, RP5-926E3.1, COL24A1, DZIP3, LYST, SRD5A1, STXBP5L, AC026369.1, FAM153CP, GOLGA8A, SDCCAG8, DST,
UGGT2, TANC2, C8orf34, SLC25A16, CACNA1E, NEMF, RAD50, ASPA, USP33, GRIN2B, CRLF3, USP17L24, USP17L25, USP17L26, GRIA3, ZNF562, TAOK3, ACSM2A, NXNL2, NRG3, ZNF445, AK9, GK5, USP9Y, CTD-2146O16.1

Transcription factor: ZNF382 (zinc finger protein 382)
